negative regulation of cholesterol biosynthetic process
Bos taurus, Gene Ontology annotations

Any process that stops, prevents, or reduces the frequency, rate or extent of the chemical reactions and pathways resulting in the formation of cholesterol.

Identifier: GO:0045541
Synonyms: down regulation of cholesterol biosynthetic process; down-regulation of cholesterol biosynthetic process; downregulation of cholesterol biosynthetic process; negative regulation of cholesterol anabolism; negative regulation of cholesterol biosynthesis; negative regulation of cholesterol formation
Parent terms: is a regulation of cholesterol biosynthetic process; is a negative regulation of cholesterol metabolic process; is a negative regulation of sterol biosynthetic process; is a negative regulation of alcohol biosynthetic process
Regulates: negatively regulates cholesterol biosynthetic process
Aspect: biological process
Evidence codes: IEA electronic annotation

Genes annotated directly: involved in, IEA (5):
APOE ERLIN2 ERLIN1 INSIG1 MARCHF6
